# GO0002437 inflammatory response to antigenic stimulus

Organism: Mus musculus
Source: miEAA, miRWalk GO mature

microRNAs (2):
mmu-miR-146a-5p, mmu-miR-34a-5p
